PFOCR Pathway Figure Associations 2024
Organism: Homo sapiens
Source: Harmonizome
Sets of genes/proteins extracted from pathway figures in research publications using optical character recognition, updated for 2024

IL6, SQSTM1, TNF (PMC10909944__F9; Mechanistic schematic model of action of circRNA_SLC8A1 in macrophages against Mtb infection (Pathway Figure Optical Character Recognition, ))
MTOR, OGA, OGT (PMC11119800__F2; OGT is required for the development of infectious liver diseases (Pathway Figure Optical Character Recognition, ))
CFB, CPB2, MB, PLG, SERPINE1, SERPINF2 (PMC2989686__F4; Canonical pathways for cardiovascular disease (Pathway Figure Optical Character Recognition, ))
KLF6, KRAS, OAT, SMS, SRM (PMC10258460__F1; Novel Metabolic Detour for Pancreatic Cancer Survival (Pathway Figure Optical Character Recognition, ))
SMAD2, SMAD3, SMAD4 (PMC2661541__F1; Transforming growth factor-beta (TGFB) signaling pathway (Pathway Figure Optical Character Recognition, ))
APC, SMO, SUFU, WLS (PMC11277110__F4; Signaling pathways regulated by miRNAs in wing development (Pathway Figure Optical Character Recognition, ))
BDNF, GDNF, NGF (PMC10989355__F4; Molecular signaling pathways affected by electrical stimulation (ES) of peripheral nerves (Pathway Figure Optical Character Recognition, ))
EIF4E, MTOR, PDK1, RHEB, TSC1, TSC2 (PMC2651172__F7; Possible site for alcohol-induced inhibition of muscle protein synthesis (Pathway Figure Optical Character Recognition, ))
CDK5, HTT, RHEB, SIRT1 (PMC3047613__F2; Model: The kinase IKK may activate Htt degradation by a mammalian version of the yeast Cvt pathway (Pathway Figure Optical Character Recognition, ))
APC, CTNNB1, NANOG, SFRP1 (PMC10033548__F7; SFRP1 induces a stem cell phenotype in prostate cancer cells (Pathway Figure Optical Character Recognition, ))
ETS1, KIF14, KIF1B, KIF3B, KIF4A (PMC10910842__F2; Roles of the kinesin-2, 3, 4 family members in HCC (Pathway Figure Optical Character Recognition, ))
ARF1, CASTOR2, DEPTOR, RHEB, TTI1 (PMC10757967__F1; Advances in the regulatory mechanisms of mTOR in necroptosis (Pathway Figure Optical Character Recognition, ))
ATF4, ATF6, CALR, XBP1 (PMC2417187__F7; Activation of the UPR in the absence of H6PD (Pathway Figure Optical Character Recognition, ))
SMAD2, SMAD3, SMAD4 (PMC10878151__F4; Phosphorylated SMAD2/3 signaling pathways regulate the process of HCC (Pathway Figure Optical Character Recognition, ))
CD68, FYN, LYN, MARCO (PMC2678718__F1; Conversion of subendothelial macrophages into cholesterol-laden foam cells is believed to constitute the foundation of the atherosclerotic lesion (Pathway Figure Optical Character Recognition, ))
ADSL, ATIC, PAICS, PDK1 (PMC10912719__F7; Regulation of DNPNB enzyme clustering and purinosome assembly-disassembly under the control of regulatory proteins and signaling pathways (Pathway Figure Optical Character Recognition, ))
AR, ARG1, BCR, TNF (PMC11242417__F1; Macrophage origins and biological functions (Pathway Figure Optical Character Recognition, ))
FAT1, FAT2, FAT3, FAT4 (PMC1201344__F4; Fasting effects on fatty acid composition (Pathway Figure Optical Character Recognition, ))
RUNX2, SOST (PMC10137108__F2; Bone formation by miRNAs (Pathway Figure Optical Character Recognition, ))
APC, CTNNB1, GSK3B, LRP6 (PMC2649302__F2; Wnt/-catenin signaling pathway (Pathway Figure Optical Character Recognition, ))
C3, CLIC1, STAT3 (PMC11011519__F2; NFKB and JAK/STAT Signaling Pathways as Crucial Regulators of Neuroinflammation and Astrocyte Modulation in Spinal Cord Injury (Pathway Figure Optical Character Recognition, ))
MYD88, PDK1, RHOA, TLR4, TRAF6, WNT5A (PMC11084589__F2; Inhibition of pathway activity induces microglial cell state transition (Pathway Figure Optical Character Recognition, ))
EED, EZH2, SUZ12 (PMC213796__F7; EZH2 is downstream of the pRB-E2F pathway, essential for proliferation and amplified in cancer (Pathway Figure Optical Character Recognition, ))
APC, CTNNB1, WNT2 (PMC10179672__F5; Key components involved in the regulation of activation/inactivation of the canonical or Wnt/Beta-catenin pathway (Pathway Figure Optical Character Recognition, ))
BRAF, CTNNB1, GSK3B, IGF1, IGF1R, MTOR (PMC10899349__F1; IGF1/IGF1R axis and its downstream signaling pathway (Pathway Figure Optical Character Recognition, ))
JAK1, JAK2, TRADD, TRAF2, TYK2 (PMC2645295__F1; Airway Smooth Muscle Cell as an Inflammatory Cell (Pathway Figure Optical Character Recognition, ))
BAX, BID, FADD, FAS, RELA, XIAP (PMC2615542__F2; Luteolin, a flavonoid with potentials for cancer prevention and therapy (Pathway Figure Optical Character Recognition, ))
GFAP, SMAD2, SMAD3 (PMC10813911__F3; Astroglial Cells: Emerging Therapeutic Targets in the Management of Traumatic Brain Injury (Pathway Figure Optical Character Recognition, ))
IFNAR1, IFNAR2, TYK2 (PMC3247963__F7; Model illustrating that early and late ISGs induction is regulated by multiple STAT1 posttranslational modifications (Pathway Figure Optical Character Recognition, ))
ATR, CDC42, DOCK11, PCNA, TDP2 (PMC11125634__F4; Proposed hypothesis explains the mechanism for the role of DOCK11 in HBV cccDNA formation and its modulation of histone modifications and RNA Pol II on HBV cccDNA (Pathway Figure Optical Character Recognition, ))
